Organism: Mus musculus
Source: DoRothEA
Confidence scale: A (highest, curated) to E (lowest, predicted from motifs or co-expression)

Confidence A, negative mode of regulation (3):
- Abca1 (ATP-binding cassette, sub-family A member 1)
- Eapp (E2F-associated phosphoprotein)
- Etf1 (eukaryotic translation termination factor 1)

Confidence A, positive mode of regulation (90):
Itgad, Agtr1b, Plat, Kdr, Cd14, Adgre5, Klk1b22, Vegfa, Itgav, Chrnb4, Ubc, Ccnd1, Timp2, Agtr1a, Ltc4s, Nkx2-1, Klk1b5, Cdkn2b, Klk1b27, Cyp3a41b, Klk1b16, Col1a1, Igfbp1, Tpmt, Myc,
Cdkn2d, Lcat, Tnf, Slc19a3, Tgm4, Timp1, Itga2, Cyp3a59, Dnase2a, Klk1b26, Klk1b3, Cyp27a1, Sct, Msh6, Maob, Klk1b24, Hsd17b1, Hsd17b2, Oprm1, Cnmd, Klk1b21, Cyp3a11, Klk1, Mycn, Cyp3a44,
Slc9a3, Cyp3a57, F2, Klk1b8, Padi3, Col2a1, Scgb2a2, Cd83, Klk1b11, Cd2ap, Hoxb7, Padi1, Alpl, Cyp3a16, Ca9, Ctsb, Cyp17a1, Sctr, Slc1a3, Cyp3a25, Klk1b9, Klk1b4, Utrn, Cyp2f2, Nos3,
Cyp3a41a, Cdkn1a, Mmp2, Plaur, Klk1b1, Rora, Tcn2, Slc9a2, Btk, Bpi, Nox4, Tff1, F2r, Cyp3a13, Igfbp3

Transcription factor: Sp3 (trans-acting transcription factor 3)
